# pantothenate biosynthetic process

Organism: Aspergillus nidulans FGSC A4
Source: Gene Ontology annotations
Aspect: biological process
Evidence codes: IBA biological aspect of ancestor; IDA direct assay; IEA electronic annotation

The chemical reactions and pathways resulting in the formation of pantothenate, the anion of pantothenic acid. It is a B complex vitamin that is a constituent of coenzyme A and is distributed ubiquitously in foods.

Genes annotated directly (4):
- ANIA_00205 (pantoate--beta-alanine ligase PAN6): involved in, IBA; IEA
- ANIA_02389 (ketopantoate reductase family protein): involved in, IEA
- ANIA_10586 (ketopantoate reductase family protein): involved in, IEA
- panB: involved in, IBA; IEA | acts upstream of or within, IDA PMID:10503542

Identifier: GO:0015940
Synonyms: pantothenate anabolism; pantothenate biosynthesis; pantothenate formation; pantothenate synthesis; vitamin B5 biosynthesis; vitamin B5 biosynthetic process
Parent terms: is a pantothenate metabolic process; is a water-soluble vitamin biosynthetic process; is a modified amino acid biosynthetic process; is a monocarboxylic acid biosynthetic process
